Organism: Homo sapiens
Source: miEAA, GO Annotations indirect mature

microRNAs (1):
- hsa-miR-16-5p

microRNA set: negative regulation of corticotropin secretion (GO:0051460)
